cysteine-type peptidase activity (GO:0008234)
Caenorhabditis elegans, WormEnrichr library GO Molecular Function 2018

Set type: genes annotated to a Gene Ontology molecular function

Genes (43):
usp28 K02E7.10 Y113G7B.15 cpl-1 usp-5 cpr-3 tra-3 csp-1 W07B8.4 atg-4.2 Y51A2D.8 cpr-6 tag-329 math-33 R09F10.1 Y71H2AR.2 lgmn-1 T05H10.1 R07E3.1 Y51A2D.1 ced-3 cpr-5 tag-196 atg-4.1 ZK430.5
F26E4.3 Y40H7A.10 Y65B4A.2 sep-1 cpr-9 cpr-1 Y71H2AM.25 C32B5.13 F32H5.1 clp-3 cpr-4 cpr-2 cpz-2 F15D4.4 fce-2 cpz-1 C32B5.7 cpr-8
